Organism: Homo sapiens
Source: ChEA3, ARCHS4 co-expression library
Content: the 300 genes whose expression follows the factor's most closely across public RNA-seq samples

Co-expressed genes (300):
DLX1, DLX5, MLLT11, DLX6, SOX11, SP9, TUBB3, SLC32A1, DLL1, CRMP1, LHX6, ATAT1, GAD1, JPT1, SOX4, PFN2, NRXN3, NKX2-1, MAGED4B, DPYSL5, FNBP1L, TUBA1A, MACROH2A2, USP11, YWHAQ,
RTN3, MAGED4, TUBB2B, LHX8, NREP, PAFAH1B3, ARL4D, PCDHB2, MAGEL2, GSTA4, MAGED1, MARCHF6, TUBB2A, FOXG1, HDAC2, REEP1, CRB1, FXYD6, PNMA1, NXPH1, TAGLN3, GNG2, ACTL6B, FAM110B, HSDL1,
ASCL1, ARX, INA, RND3, TRIM36, FEZ1, CKB, PJA1, RCN2, PPP2R1A, DBN1, DYNC1I2, TMEM35A, BLCAP, PCBP4, RTN1, PDZRN4, PIK3R3, STMN1, KLHL7, WSB1, TERF2IP, TMEM198, CDH2, POU3F4,
PDE1A, PAK5, ZNF536, VSTM2A, ST8SIA2, CD200, SOX6, EPHA3, GSX2, BRD3, MAP2, TCF4, GDAP1L1, NOL4L, TUBB, ZNF821, NUDT11, DDX5, CEP170, BTF3L4, TMSB15A, NAP1L3, RBFOX2, ZNF260, EID1,
WASF1, TUBB2BP1, TPGS2, GDAP1, ZNF74, PLS3, EIF4G2, KLHL9, ELAVL4, ZC2HC1A, KLC1, HTATSF1, TRO, WDR47, HDAC9, KDM5B, TOX, ATXN7L3B, TCAF1P1, SSBP2, MPP2, VBP1, CTNNA2, MAPK10, DCX,
CCNJ, AASDHPPT, ACTG1, GSX1, SMARCE1, CBX5, MRFAP1L1, CEP170P1, ANKRD46, ACTR1A, NT5C3B, POU3F3, DPYSL4, DLL3, HNRNPK, CACFD1, REM2, CLASP2, PCDHA6, KBTBD6, RAD54L2, NOL4, ZNF703, CORO1C, CAPRIN1,
PODXL2, CCDC112, DCLK2, HSF2, NGRN, MBIP, IP6K2, LRRC40, SLC16A14, RO60, METAP1D, PGAP1, SERINC1, RUFY3, ZC4H2, EPHA5, SFTA3, MORN4, SRP9, ACTG1P11, ACTG1P2, PTP4A1, RBM4B, PTBP2, RTL8C,
PHYHIPL, MAPK8, ROBO1, NOS2, FZD3, PNMA8A, ENOX1, KLHL13, DTD1, TTC3, TCF12, GALNT14, NIPSNAP1, ARL2BP, HSPA13, MAGEH1, HMGN1, GRIA1, PKIA, SMARCB1, JAKMIP2, FOXC1, SKA2, TIA1, LUC7L,
FBXO21, CXADR, ZNF254, MAGED2, ZNF711, ZNF737, CDK5R1, LY6H, ZFAND6, NUDT10, KLF7, ZNF300, TSG101, AFF2, PPP2CA, RSPRY1, TMEM169, RBM18, TUBAP2, PHF6, DCAKD, SNX4, ENO2, ATCAY, HECTD2,
PCDHGB4, SLITRK1, PHF21B, MARCHF5, ANKRD13B, TAF7, PRPSAP2, ATL1, GET1, EXOC5, LRRC49, PCDHA2, RAB1A, SNAPC3, RUSC2, KCTD13, ZSCAN12, GRIK3, KIFAP3, NUP93, RUFY2, RTL8B, CELF3, LNPK, OLA1,
MYADML, HNRNPA1, ELOVL4, TRIM2, ERV3-1, ZBTB33, CADM1, FAM13C, OAZ2, GAD2, SVBP, HCN3, HMGCR, HOXD13, BEND5, ITFG1, SUB1, ATP6V0E2, H3-3B, RBBP4P1, VPS72, SGTA, ENAH, APBB1, CRYZL1,
PAPSS1, H2BW2, ZNF708, TMSB15B, ZNF229, CHD7, ZNF512, ZNF606, GPRASP3, ZNF286B, REEP2, BEX4, ACOT7, HNRNPC, TP53I11, ZNF138, CHTOP, FAUP2, PCDHB10, STMN4, KIDINS220, RAB3A, RBM4, HSBP1, CCDC184

Transcription factor: DLX2 (distal-less homeobox 2)
